prostaglandin-I synthase activity
Mus musculus, Gene Ontology annotations

Catalysis of the reaction: prostaglandin H(2) = prostaglandin I(2).

Identifier: GO:0008116
Parent terms: is a intramolecular oxidoreductase activity
Aspect: molecular function
Evidence codes: IBA biological aspect of ancestor; IEA electronic annotation; IMP mutant phenotype; ISO sequence orthology; ISS sequence or structural similarity

Genes annotated directly (1):
- Ptgis (prostaglandin I2 (prostacyclin) synthase): enables, IMP PMID:33582554; IEA; ISS; IBA; 1 more
